# Galloway Mowat syndrome

Organism: Homo sapiens
Source: Comparative Toxicogenomics Database

Marker or mechanism genes (5):
- LAGE3 (L antigen family member 3): PMID 28805828
- OSGEP (O-sialoglycoprotein endopeptidase): PMID 28805828
- TP53RK (TP53 regulating kinase): PMID 28805828
- TPRKB (TP53RK binding protein): PMID 28805828
- WDR73 (WD repeat domain 73): PMID 25466283

Identifier: MESH:C537548
